nuclear type mitochondrial complex I deficiency 6
Xenopus laevis, Alliance of Genome Resources disease annotations

A nuclear type mitochondrial complex I deficiency that has material basis in homozygous or compound heterozygous mutation in the NDUFS2 gene on chromosome 1q23.

Identifier: DOID:0112066
Synonyms: MC1DN6
Parent terms: is a autosomal recessive disease; is a nuclear type mitochondrial complex I deficiency
Evidence codes: IEA electronic annotation

Associated genes (2):
- ndufs2.L (NADH:ubiquinone oxidoreductase core subunit S2 L homeolog): implicated via orthology, IEA based on NDUFS2 (Hsa)
- ndufs2.S (NADH:ubiquinone oxidoreductase core subunit S2 S homeolog): implicated via orthology, IEA based on NDUFS2 (Hsa)
